# eukaryotic translation initiation factor 2 complex

Organism: Drosophila melanogaster
Source: Gene Ontology annotations
Aspect: cellular component
Evidence codes: IBA biological aspect of ancestor; ISS sequence or structural similarity

Complex of three heterogeneous polypeptide chains, that form a ternary complex with initiator methionyl-tRNA and GTP. This ternary complex binds to free 40S subunit, which subsequently binds the 5' end of mRNA.

Genes annotated directly (4):
- eIF2A (eukaryotic translation initiation factor 2A): part of, IBA
- eIF2beta (eukaryotic translation initiation factor 2 subunit beta): part of, ISS; IBA; ISS PMID:10908586; ISS PMID:31836389
- eIF2alpha (eukaryotic translation initiation factor 2 subunit alpha): part of, ISS; IBA; ISS PMID:31836389; ISS PMID:8144032
- eIF2gamma (eukaryotic translation initiation factor 2 subunit gamma): part of, ISS; IBA; ISS PMID:31836389

Identifier: GO:0005850
Synonyms: eIF-2; eIF2
Parent terms: is a protein-containing complex; part of cytoplasm
